soluble NSF attachment protein activity
Gallus gallus, Gene Ontology annotations

Binding to both N-ethylmaleimide-sensitive fusion protein (NSF) and a cis-SNARE complex (i.e. a SNARE complex in which all proteins are associated with the same membrane) and increasing the ATPase activity of NSF, thereby allowing ATP hydrolysis by NSF to disassemble the cis-SNARE complex.

Identifier: GO:0005483
Synonyms: SNAP
Parent terms: is a protein-macromolecule adaptor activity
Aspect: molecular function
Evidence codes: IBA biological aspect of ancestor

Genes annotated directly (2):
- NAPG (NSF attachment protein gamma): enables, IBA
- NAPB (NSF attachment protein beta): enables, IBA
